Organism: Drosophila melanogaster
Source: Gene Ontology annotations
Aspect: cellular component
Evidence codes: IBA biological aspect of ancestor

Genes annotated directly (2):
- PlexB (Plexin B): part of, IBA
- PlexA (Plexin A): part of, IBA

GO term: semaphorin receptor complex
A stable binary complex of a semaphorin and a plexin, together forming a functional semaphorin receptor.
Identifier: GO:0002116
Synonyms: plexin-neurophilin complex
Parent terms: is a signaling receptor complex
